regulation of presynapse assembly
Sus scrofa, Gene Ontology annotations

Any process that modulates the frequency, rate or extent of presynapse assembly.

Identifier: GO:1905606
Synonyms: regulation of presynapse biogenesis; regulation of presynaptic terminal assembly
Parent terms: is a regulation of synapse assembly; is a regulation of presynapse organization
Regulates: regulates presynapse assembly
Aspect: biological process
Evidence codes: IBA biological aspect of ancestor; IEA electronic annotation

Genes annotated directly (3):
- GPC4 (glypican 4): involved in, IBA
- LRFN5 (leucine rich repeat and fibronectin type III domain containing 5): involved in, IBA
- LRRC4B (leucine rich repeat containing 4B): involved in, IBA

Genes annotated directly: involved in, IEA (16):
SLITRK2, SNCA, NTNG2, WNT7A, IL1RAPL1, LRFN4, EIF4G1, WNT3A, MDGA1, SLITRK3, APP, IL1RAP, FZD1, IL1RAPL2, SLITRK1, LRRTM3
